Phenotype: Cold-induced sweating
Organism: Homo sapiens
Source: Human Phenotype Ontology gene annotations
Sweating provoked by cold temperature rather than by heat.
Identifier: HP:0025278
Parent terms: is a Abnormality of skin adnexa physiology

Genes with this phenotype in their diseases (2):
- KLHL7 (kelch like family member 7): PERCHING syndrome (OMIM:617055, 1/5)
- CLCF1 (cardiotrophin like cytokine factor 1): cold-induced sweating syndrome 2 (OMIM:610313, 1/1)
